GO term: IAA-Leu conjugate hydrolase activity
Species: Arabidopsis thaliana
Database: Gene Ontology annotations
Description: Catalysis of the reaction: indole-3-acetyl-leucine + H2O = indole-3-acetate + L-leucine.
Identifier: GO:0010211
Parent terms: is a IAA-amino acid conjugate hydrolase activity
Aspect: molecular function
Evidence codes: IDA direct assay

Genes annotated directly (1):
- ILR1 (Peptidase M20/M25/M40 family protein): enables, IDA PMID:11923288
